Reactome 2022
Organism: Homo sapiens
Source: Enrichr
Each entry lists genes taking part in a curated pathway.

Inactivation Of CDC42 And RAC1 R-HSA-428543: SLIT2, ARHGAP39, SRGAP2, SRGAP1, RNASE1, ROBO1, CDC42
Inhibition Of Signaling By Overexpressed EGFR R-HSA-5638303: BTC, EPGN, EGF, TGFA, AREG, HBEGF, EGFR, EREG
InlA-mediated Entry Of Listeria Monocytogenes Into Host Cells R-HSA-8876493: SRC, FZR1, UBC, UBB, CTNNB1, UBA52, RPS27A, CBLL1
Insulin-like Growth Factor-2 mRNA Binding Proteins (IGF2BPs/IMPs/VICKZs) Bind RNA R-HSA-428359: MYC, IGF2BP2, IGF2BP1, POTEF, IGF2BP3, IGF2, CD44
Interleukin-18 Signaling R-HSA-9012546: IL18BP, IL4, IL18RAP, IL37, IL13, ALOX5, IL18, IL18R1
Interleukin-36 Pathway R-HSA-9014826: IL36R, IL36A, IL36B, IL36G, IL36RN, IL1RAP, IL38
Intestinal Absorption R-HSA-8963676: DDI2, NPC1L1, SLC2A2, SLC5A1, SLC2A5
LDL Remodeling R-HSA-8964041: CETP, TRNP1, P4HB, APOF, LPA, APOB
LRR FLII-interacting Protein 1 (LRRFIP1) Activates Type I IFN Production R-HSA-3134973: CREBBP, LRRFIP1, CTNNB1, EP300, IRF3
LTC4-CYSLTR Mediated IL4 Production R-HSA-9664535: GGT5, CYSLTR2, CYSLTR1, DPEP3, DPEP2, DPEP1, GGT1
Lectin Pathway Of Complement Activation R-HSA-166662: FCN2, FCN3, COLEC11, COLEC10, MASP1, MASP2, MBL2, FCN1
Leukotriene Receptors R-HSA-391906: GPR17, LTB4R, CYSLTR2, CYSLTR1, LTB4R2
Ligand-receptor Interactions R-HSA-5632681: CDON, DHH, SHH, BOC, GAS1, HHIP, IHH, PTCH1
Linoleic Acid (LA) Metabolism R-HSA-2046105: ELOVL1, ELOVL2, ELOVL5, ACSL1, ELOVL3, MUSK, ABCD1, FADS2
Lipid Particle Organization R-HSA-8964572: HILPDA, FITM1, FITM2, CIDEC, HSD17B13, CIDEA
Loss Of Function Of SMAD2/3 In Cancer R-HSA-3304349: TGFB1, SMAD3, SMAD2, SMAD4, ZFYVE9, TGFBR1, TGFBR2
Loss Of Function Of TGFBR1 In Cancer R-HSA-3656534: TGFB1, SMAD3, FKBP1A, SMAD2, ZFYVE9, TGFBR1, TGFBR2
Loss Of MECP2 Binding Ability To NCoR/SMRT Complex R-HSA-9022537: MECP2, TBL1XR1, NCOR1, HDAC3, NCOR2, GPS2, TBL1X
MECP2 Regulates Transcription Factors R-HSA-9022707: MECP2, RBFOX1, CREB1, MEF2C, PPARG
MECP2 Regulates Transcription Of Neuronal Ligands R-HSA-9022702: MECP2, CREB1, SST, HDAC1, SIN3A, CRH, DLL1
MET Receptor Activation R-HSA-6806942: HPN, SPINT2, RNMT, SPINT1, HGFAC, SOS1
MET Activates PI3K/AKT Signaling R-HSA-8851907: PIGU, PIK3R1, RNMT, PIK3CA, GRB2, SOS1
MET Activates PTPN11 R-HSA-8865999: PIGU, RNMT, PTPN11, GRB2, SOS1
MET Interacts With TNS Proteins R-HSA-8875513: ITGB1, RNMT, TNS4, TNS3, SOS1
Maturation Of Spike Protein R-HSA-9683686: GANAB, PRKCSH, MOGAT1, CANX, MOGS
Melanin Biosynthesis R-HSA-5662702: OCA2, TYRP1, DCT, SLC45A2, TYR
Metabolism Of Ingested SeMet, Sec, MeSec Into H2Se R-HSA-2408508: AHCY, NNMT, VSIG2, MAT1A, SCLY, GNMT, HNMT, LOC102724560
Metal Sequestration By Antimicrobial Proteins R-HSA-6799990: S100A7A, S100A7, LCN2, LTF, S100A9, S100A8
Methionine Salvage Pathway R-HSA-1237112: MTAP, ADI1, MRI1, GOLT1A, APIP, ENOPH1
Microbial Modulation Of RIPK1-mediated Regulated Necrosis R-HSA-9686347: CASP8, RRM1, RIPK3, MLKL, RIPK1, GNL3
Mineralocorticoid Biosynthesis R-HSA-193993: CHGA, LHB, HSD3B1, CYP11B2, CYP21A2, HSD3B2
Miro GTPase Cycle R-HSA-9715370: RHOT1, RHOT2, RAP1GDS1, MFN2, TRAK2, MYO19, TRAK1, MFN1
Mitochondrial Uncoupling R-HSA-166187: SLC25A27, UCP3, UCP2, UCP1, PM20D1, SLC25A14
Modulation By Mtb Of Host Immune System R-HSA-9637628: TLR2, UBC, UBB, MRC1, B2M, UBA52, RPS27A
Molybdenum Cofactor Biosynthesis R-HSA-947581: NFS1, MOCS3, MOCOS, MOCS1, MOCS2, GPHN
Muscarinic Acetylcholine Receptors R-HSA-390648: CHRM3, CHRM4, CHRM1, CHRM2, CHRM5
Myoclonic Epilepsy Of Lafora R-HSA-3785653: UBC, UBB, PPP1R3C, NHLRC1, GYG1, UBA52, RPS27A, GYS1
N-glycan Trimming And Elongation In cis-Golgi R-HSA-964739: MOGAT1, MAN1C1, MAN1A2, MAN1A1, MANEA
NADE Modulates Death Signaling R-HSA-205025: NGFR, BEX3, YWHAE, CASP2, CASP3, NGF
NGF-independant TRKA Activation R-HSA-187024: NTRK2, ADCYAP1, NTRK1, ADORA2A, ADCYAP1R1
